Kinase: MAP2K6 (mitogen-activated protein kinase kinase 6)
Species: Homo sapiens
Database: KEA3, Cheng.PPI library
Content: binding partners compiled by Cheng and colleagues

Interacting proteins (17):
- DCTN1 (dynactin subunit 1)
- MAP3K4 (mitogen-activated protein kinase kinase kinase 4)
- MAP3K5 (mitogen-activated protein kinase kinase kinase 5)
- MAPK12 (mitogen-activated protein kinase 12)
- MAPK13 (mitogen-activated protein kinase 13)
- MAPK14 (mitogen-activated protein kinase 14)
- MLH1 (mutL homolog 1)
- NPHS1 (NPHS1 adhesion molecule, nephrin)
- PKN1 (protein kinase N1)
- PLCB2 (phospholipase C beta 2)
- PTEN (phosphatase and tensin homolog)
- RELA (RELA proto-oncogene, NF-kB subunit)
- SMAD7 (SMAD family member 7)
- STAT4 (signal transducer and activator of transcription 4)
- TAOK2 (TAO kinase 2)
- TLR3 (toll like receptor 3)
- TRAF6 (TNF receptor associated factor 6)
